Organism: Caenorhabditis elegans
Source: Alliance of Genome Resources disease annotations
Evidence codes: IEA electronic annotation

Associated genes (1):
- ced-5 (Dedicator of cytokinesis protein 1): implicated via orthology, IEA based on DOCK2 (Hsa)

Disease: immunodeficiency 40
A combined T cell and B cell immunodeficiency characterized by reduced T-cell number and function, with variable defects in B-cell and NK-cell function resulting in onset in early childhood of invasive bacterial and viral infections that has material basis in homozygous or compound heterozygous mutation in the DOCK2 gene on chromosome 5q35.1.
Identifier: DOID:0111951
Synonyms: DOCK2 deficiency; IMD40
Parent terms: is a autosomal recessive disease; is a combined T cell and B cell immunodeficiency
